Organism: Homo sapiens
Source: DIANA-TarBase v9 (part 1 of 2)

Targets supported by HITS-CLIP (4097):
TFIP11 NET1 SHPRH CENPQ CTAGE9 BIRC5 ANO8 DNAH5 PUM3 ANKRD36C NUP133 TC2N RPL36AL ABAT GALNT6 MRPL20 GPI WDR19 PAN3 HSPH1 AKAP13 LARS1 SMCR8 ISOC1 APH1B
CCNL2 GALNT10 ENSG00000288894 TMEM181 FGD4 ZC3H11A HNRNPUL2-BSCL2 HTATIP2 MAGED2 ACOX1 SRSF10 ZFAND4 NEK7 SPEF2 CAPNS1 THOP1 QSOX2 ARHGEF12 GTF2I MRPS18B PRR13 VPS50 RAB12 SCYL3 C21orf91
ELK3 MAGEF1 PLXNB2 EIF2AK4 TMX1 POLR3D PPP1R8 DDX56 EEF1D RAD54L NGDN CDS2 GTF3C4 ELF1 RAF1 FAM8A1 TMOD2 RBM26 HBP1 TESK2 RNF168 ATP10D ENSG00000285404 LINS1 VPS72
FIP1L1 C6orf132 HEBP1 SERTAD4 CERS4 RORB SGTB PHF13 PGRMC1 SMARCC1 MAGI1 ACACB ABCC1 FAM171A1 ENSG00000255330 ATRIP PRPF40A DLG3 COL4A4 SPAG9 GSTZ1 SAE1 ANXA6 ACVR2B CPSF6
TMEM106C R3HCC1L XRCC4 BNC1 SEC61G IRAK1 PACS1 KGD4 NID1 TTC9 C12orf43 IFT25 PHF21A PNRC2 QNG1 MOSMO SFT2D2 PIGS ENSG00000258466 GAPVD1 ODC1 LHFPL2 RPL7 ZNF385D BACH2
PRDX5 FGA GDF11 PIKFYVE DSTYK SLC30A5 RNF19A TMUB2 HMCN1 ZNF467 CRYBG1 DOCK1 CIC SCN1B ADAMTS6 ENSG00000267303 SH3BP5 IGFBPL1 RHOBTB3 PAPOLG UTP20 EIF1 TLK2 UTP3 AGPAT5
PRSS2 SLC25A13 AGTPBP1 ANKRD49 THOC2 NUP210L ABHD18 JPT2 GXYLT1 LDAF1 RNF138 NEDD9 AGGF1 AGFG2 BBC3 CTSD USP19 PCNX1 ENO2 CNTN1 PPIL1 MINK1 TM9SF2 MYBL1 EEF1G
TPCN1 AHCYL2 ATF6 PIK3CB BRCA2 CABLES1 SMARCA1 RCAN1 RNF7 PRKAR2A USP9X USP24 HAUS6 HDAC5 CD276 NPM1 AGO4 SERBP1 ENSG00000285942 PCDHB13 ZDHHC9 STT3A GRHL1 DTWD1 USP37
TXNDC17 PRRX1 NOL4L ENSG00000261832 SLC71A1 TNPO1 GPC6 CAMSAP1 PCMTD1 FHL1 COPS3 CERK SLC39A14 TMEM43 KIAA1958 SLC4A8 ZNF791 CEP44 SS18 MAP4K5 PKNOX1 PHKA1 SFXN2 CCNI CEP97
SCAF4 HELZ SND1 RABGAP1L PIH1D1 NEMF LOXL4 AQR DPP3 CHMP2A SSRP1 PTCD2 HACE1 MAVS ZC3H8 NAV2 DNAJC21 LAMC2 SCOC PKP4 C6orf89 ZNF410 ENSG00000284989 PITPNA DYNC2H1
HNRNPA1 THG1L MED7 NPTX1 CITED2 EMSY PODXL OSBPL1A PARP2 WDR43 MGAT4A HCFC1 MRPL1 MRPS2 PPP1R12B ATG5 MAST2 SLC35F2 AFDN PRKD3 DDX19B RPS6KB1 OSBPL8 DCAF4 ZMYM2
ENG RHOC MEIS2 PITHD1 COMMD3-BMI1 MAPK14 CDYL2 FBXO11 RUNX1T1 DCK ZZZ3 SPTSSB GABRE LRFN4 LRR1 ENOX2 DNAJB1 ASXL1 CAMLG HDAC1 CIT PLAGL1 GFM1 ENSG00000281039 USP9Y
FTSJ1 LSM11 YBX3 REPS2 OTULINL RAPGEF6 RARS1 NGLY1 SF3B1 MSH5-SAPCD1 SAAL1 UEVLD ERCC6L IFT172 SRSF3 EIF3F PPP3CB DAGLB TMEM170B ANGPT1 SPATA18 CREB3 OAZ3 MITF PDIA5
DHX29 COL4A5 RALBP1 NPTN CRNKL1 TUG1 CPNE3 KARS1 ANKRD9 PXMP4 ADD1 NCEH1 AP4M1 SKIC2 RNGTT PIK3CG HASPIN APOB DDX3Y RANBP6 WRNIP1 AK3 CHCHD2 EIF4E3 SHH
HDLBP AP3B1 XRN2 NEURL4 INA DAPK1 RIT1 ELP6 SOS2 FKBP9 TNFAIP1 ENSG00000203546 OGFOD1 ACSL5 GSPT2 CLTB DIXDC1 RIDA CLCN3 SF3A1 SGK3 NPEPPS TSEN2 STK10 ATP6V1D
ROR1 MPZL2 AGL VPS13C MRPL57 MARF1 ELAC2 FYB2 NSUN3 UTP18 SRBD1 LOC127933115 CEP192 RGPD8 COMT RLF WRN ENSG00000288698 ERAP1 SEMA6A SEMA6D IDH3B ORC2 SPRED2 RBM27-POU4F3
SESTD1 DYNC1LI2 PPTC7 BLMH INPP5F SLTM ZNF703 PSMC6 NOS1AP ODR4 CELSR2 HLTF GSK3B MRPS11 CDK11A EIF4E PNPLA4 OGFRL1 ITGAE TRIM41 NLGN3 BRCA1 FOXO3 MALSU1 TMEM47
PFAS IRF6 CHKA NTN4 KCNN4 S100A14 RO60 CCDC93 OXCT1 CPNE8 NPC1 CCDC183 ADH4 PRAG1 FAM117B ENSG00000286098 SLCO3A1 H3C2 NEIL2 FRMD8 NOL6 ZFP91 TMEM248 DCTN5 SLITRK1
CDC42BPA ENSG00000285839 SNX13 IFT56 FGFR1 DHX38 MAP3K4 GRM4 THBS2 VPS26A GRB10 CHTOP RC3H1 DROSHA CEP43 CHD5 SLC44A1 KDM5B APLP2 USP1 QSOX1 PALB2 SIDT2 TENM3 CSNK2A2
NT5C2 CYB561 GALNT3 TFAP2C RNF213 TM2D3 SUSD1 SLC16A6 SEC22C CD46 ARID1A ESYT2 DBT PARD3B DBF4 U2SURP ACBD5 LOX MED13 MTCH1 SEMA4G TPST1 BUB3 CDK2 TTC7B
EGFR OCIAD1 NANP HDHD2 PHF20L1 BICC1 PEAK1 MAP3K8 TAPT1 YPEL2 SFMBT1 CEP85 IER3 WAC VMP1 YTHDF3 YWHAG CEP295 PPID SLK HNRNPH2 WARS1 ZBTB41 TGFB2 CPA4
TIAM2 GLI3 ARPC5 DUS2 TTC13 RMP64 ENSG00000272772 TUBB4A NKTR SEC23B USP32 ENSG00000290315 ETNK1 KLHL36 GOLGA2 CLIP1 PPP6R3 GART AMBRA1 NAB1 DBI XAF1 BICD2 STK40 UBE2H
C18orf54 EIF2AK1 CNOT6L TTC4 NEK6 CASTOR2 SH3GLB1 WIZ ABHD4 GTF2A1 HELB BBS2 SLC17A5 CHD8 RBL1 SNTB2 ZBTB26 PRUNE2 UGGT2 UTP15 TACSTD2 P3H1 PRRG2 H2BC5 ATP5F1E
GALNT2 INF2 SETD1B RNF145 MOB4 TWF1 NTNG1 ASH1L SEMA4C ZNF628 IDE RAB22A GSTM3 ACBD3 PDE4D TRAM2 YTHDC1 GUCD1 BABAM2 TMEM178B TTC19 RFFL LONRF3 UBFD1 PSMB2
LAMTOR1 GLS RP2 ATP5PO CEP70 GNS PHF10 PAPSS2 MACROH2A1 MSH5 DENND6A FAM107B INIP TMEM237 PTPN21 BTG3 KRR1 PPM1M VWF PAQR3 ANTXR2 DNM3 POLE DDIT4 ADGRV1
NMT2 RBM28 FRMD4A DUSP14 KPNA5 YWHAZ SHROOM3 TRIM27 ATP2A3 KIAA0753 KPNA4 THRB DOCK2 GNL2 UGT8 ENSG00000261147 CHMP5 TFG KATNA1 USP8 AHI1 CHERP OSBP HSDL1 ERBIN
VPS13D KLHL24 CRISP2 STRN4 PI4KA UGCG FXR1 GAP43 IDS MB21D2 RFC5 SNX6 TRPM7 ARID1B CIRSR ASCC1 PLEKHA5 TUT7 USP7 USP38 RAD9B SOCS7 WASL SMTNL2 ANKRD13A
ENSG00000255439 GHITM SARNP SEPTIN11 RABGEF1 RUSC1 CCNA2 PSME3 BZW2 GCLM KIFAP3 NUFIP1 KITLG PYROXD2 RGPD5 SSX2IP SRSF5 PYURF GNB4 TBC1D15 SANBR LIMCH1 FST MNT ARFGEF1
HOMER1 HEATR5A OXR1 UQCRC1 NXF1 ENSG00000283765 PTPN11 TRAM1 MMP2 SRSF11 SH3BP2 CNEP1R1 ORC3 DCAF7 MIEF1 WBP11 POC1A UBE2B VPS8 GLOD4 TRA2A CTNNAL1 PRLR APOOL RAB18
BST2 PER3 SLC43A3 CAST PRPSAP2 ALG13 RBBP4 MORN1 MANSC1 KIF1B NEK9 TMEM98 STK35 OSMR EGR3 PLEKHA1 NACC1 PPP1R16B HIPK2 SKIDA1 GUF1 FAT1 SFMBT2 PLA2G4A MSANTD3
GAREM1 YEATS2 PAG1 SPDL1 PRKCI AMACR GFM2 UBTD2 ARL5B CLPTM1 NUP160 ZMPSTE24 ARHGAP18 TSPAN4 OLFM4 HOOK1 CNOT2 PAPOLA OBI1 LRRC4 H3C7 PDE10A ROCK1 NIPA1 FAM204A
CYP2R1 TRIAP1 PSEN1 C5orf34 COPS4 BCDIN3D RPL35A BCAT1 MLLT10 ZNF43 ADCYAP1 ENSG00000277971 INSR CCDC82 KLF6 SRPX2 AKIP1 EAPP OPA1 SLC25A38 PAF1 ENSG00000273088 RNF144B PATJ KBTBD11
CLK2 FBXO43 CYP20A1 MAN1B1 SFT2D1 RALGAPA1 HS6ST2 BCAS1 CERCAM SPTLC1 STXBP5 TRPC4AP EMC8 PSD3 LEO1 TUBG2 THOC5 HERPUD2 FAM47E-STBD1 SYNE3 RNF20 ZMAT2 SLC16A10 MAN2A1 CDC42BPB
CSNK1A1 PTX3 TMPRSS11B GLYR1 CLTA MGAT4B MAML2 ATP6V0A2 ULK1 DCAF12 NEO1 DPYSL3 GAS6 MAP2K4 DNAJC13 PAPPA DYNC2I1 ZBTB7B POM121C REPS1 SLAIN2 RGPD2 SESN1 CFAP263 MNAT1
DOP1A IRX5 INVS UACA MARCHF6 CDON NFYB TPGS2 NEDD4L ENSG00000257390 NDNF CMTM8 KICS2 PCGF6 PHLPP2 FOXO3B ITM2B AXIN2 EFR3A PHF1 NCBP3 TBC1D24 SDCBP BLOC1S4 CABLES2
PAPSS1 RPS21 B4GALT1 PTPN12 MTCH2 PLS3 DNAH6 TRAPPC13 CENPU CCNG1 RTKN POC1B CALB2 EXTL2 ZNF184 TMA16 CSTF3 CHID1 S100PBP GGNBP2 KPNA6 SAMD8 FBXW4 ENSG00000273217 PODXL2
DCBLD2 NPY1R PFKP IPO9 HJURP STK17B FAM120C SLC40A1 RAP2C TENT4B LAMB2 POFUT2 LONP2 PDS5B NHERF1 AP1AR ENSG00000285238 CLCN5 CALU CEP19 ANTXR1 MTFR2 GPATCH8 PSMC5 NOP14
METTL6 USP28 HIGD2A LIMA1 GPR137C TMEM200B LGR6 FBXO17 WASF1 IFNAR1 IL17RE BAG3 NFE2L2 KMT2E KATNAL1 ZNF106 MOCOS PGM2L1 AMZ2 CCDC50 SMC2 NOB1 PTPN20 ECHDC1 MRPL35
COL6A3 RAVER2 RBM15B DUSP6 PRRG1 AKAP6 STRN3 ENTPD7 FAM20B NARS2 NFATC4 MYPOP CENPO SLC30A4 RNF169 CCPG1 SLC38A9 CHST10 VMA21 SIRT3 EPB41L4A MCTS1 AMFR RPL13 NDEL1
CST1 PCBD2 PCNX2 STK3 ARHGEF18 FOS PDE7A QRSL1 SHQ1 ARL8B PLOD3 CTR9 LAPTM4B MAPK1 SNAI2 GALNT5 NIBAN2 APPBP2 SORL1 SKA3 PPP3CA MBNL3 PON2 CCDC80 PRSS12
GPRASP3 SLC29A1 NHS ARFGAP3 SVIL SEC24A CTDSPL ERG28 MAP3K20 MLLT3 TCF7L2 DDX46 UBA52 VKORC1L1 RGS4 MID1 SMPD3 LRRC42 TRIM68 ECT2 TMEM65 ZBTB21 FEZ1 FGD6 PIEZO2
MSL2 FOXL1 LAMB3 DTX3L RCN2 HERC1 MTMR6 PPP1CC FBXO7 PRKCE SMIM26 ABI3BP PAIP2 KLHL7 ENSG00000285816 TOP2B DHX36 DRAP1 SAR1B PARPBP RIN2 NCK1 STX2 TIMP3 YTHDF1
PRDM15 ABI1 KLHDC2 ZFYVE26 RHOB SENP1 SIK3 E2F5 ENSG00000271741 EIF1AD SAMD4A NUP85 TASOR VAPB VAPA MCU UTRN NCOA4 CNOT8 RAB35 FBXO28 PUF60 ATXN1L RNF8 MRPL45
ZFHX3 RAPGEF1 CARM1 GCG PARP4 TRERF1 KIF26B AARS1 MAP3K7 LIMS1 NCOA3 RRM2 ADAM9 TIAL1 ATP6V1G1 PAFAH1B1 XRRA1 NABP1 ERCC3 USP11 ICAM1 DUSP19 FNDC3A DARS2 ENSG00000268173
ISG20L2 CCNL1 CDC7 SKP1 SAMTOR PANK2 RAPH1 SGO1 POLR1F TNFSF9 UPF2 TIPARP ZMIZ2 FAM13B ACAA2 CCNA1 CFAP251 MPHOSPH10 TSPAN3 AP1M1 ARHGAP11A-SCG5 NSD2 TPR SPRYD4 SECISBP2L
ATM HIC2 NKAPD1 SOBP SLC19A2 FNIP1 NDUFS1 TASOR2 HCAR1 PTPRC SMCHD1 NDC1 PRRG4 RPRD1A SPG11 SLC35B4 TGFBR3 C8orf44-SGK3 MAP3K14 NDFIP2 NAA60 ARHGAP12 STK38L TONSL CD24
ZNF496 SNX4 CXCL2 GOPC BCL7A INO80D ZNF697 CHSY1 FAF2 SGCB ANKRD1 ASB7 PPP2R5E PUS1 MPC1 TGFBR2 ZNF563 TAF1L RPS6KC1 THUMPD3 NCOA6 WDR5 MRGBP HNRNPAB BARD1
DENND5A VPS35 IPPK HSD17B12 VCPIP1 PRKAR2B ENSG00000124593 GPAT3 PHLPP1 GTF2H1 RPF2 TCF12 PHIP G2E3 GFPT2 ERH SACK1H NPAS2 NFKBIZ RAB34 FER PTPN3 TMBIM1 TNKS2 SEH1L
FNDC4 CUBN EVI5L SCML2 PDCD6 BMP4 ENSG00000285635 RASD1 GOLIM4 CCP110 MCFD2 DNAJA3 C3orf70 NDUFV2 CXXC5 POLE3 SALL4 ETV6 KIAA1586 STX7 MIX23 ENSG00000250644 ZNF441 SELENOT SUZ12
IBTK PTPRD SRD5A1 SRRT TMEM41B CSGALNACT2 NDUFS6 TOMM6 RAC1 DIP2A B3GNT2 PSMD6 UAP1L1 GREM1 LZIC SCYL2 NUMB EIPR1 CLGN MON2 KLHL9 TMEM18 CCN2 ENSG00000288710 PCCA
IVNS1ABP PSMA3 TRNAU1AP NR3C1 PPM1K SPON1 DHX40 PLK2 HNRNPH3 LSM12 VPS4B CDC27 CCT4 STIP1 CDC23 ZNF615 ATPAF1 FARP2 PIK3R1 FUS C5orf24 SKA2 CD47 FDX1 KTI12
AGPAT1 SSBP2 ANKRD52 SMIM15 BCL2L2 PRRC2A TP53BP1 ENSG00000285943 SMAD3 CMTM6 IMP3 SNX18 IGF1R HOXA13 ECPAS SOX13 ENSG00000282278 PYROXD1 ATRX AKT3 UFD1 ZCCHC8 GMPS EXOC6 GATAD2B
DIAPH2 SCRN2 TIMELESS PBRM1 BCL11B WDR3 RIOX2 COL2A1 PALLD KIAA1191 VIRMA NSUN2 TBC1D1 TMEM168 SAXO6 RBM15 AMD1 KLHL15 FANCL TENM2 PEBP1 CCDC71 FBXW7 ZNRF2 ONECUT1
RPL17 XRN1 INSYN1 BICD1 MSX2 MRTFB SMC5 GJA1 PHF2 WDR53 TOMM70 GREB1L DHX32 TP53BP2 ACO1 EMC4 SAV1 H2BC11 ADAMTSL3 PPP1R26 SDHC MAPT CCDC97 XBP1 DEF6
SLC7A5 ENPP1 KHK RNASEH2A CIP2A PARD3 CPLANE1 ZBTB5 MTF1 SF3A3 AURKAIP1 TTLL5 TSPAN6 IGSF21 HARS2 MIA2 SLC4A11 CELSR3 YES1 AP3D1 ZKSCAN2 H2BC9 PCNT ACVR1C SNRNP200
RAB10 H4C16 SDHAF2 EXOC6B NR2F1 CRBN IFIH1 HNRNPA0 CHD3 C1QBP DR1 MED20 NKD1 SC5D HECTD4 PCDH1 DNAJB14 SMPD4 ZNF652 NOC3L SCFD1 ESYT1 CPD PREP ENSG00000258881
TANGO6 GCC2 PCBD1 CENPK UHMK1 DBR1 GPR37 ACTN4 ENDOD1 EAF1 RTTN EIF3A ROS1 ACBD6 AKAP7 COL3A1 EMC3 ARMC10 LRP4 AFG2A ZNF841 PAICS C6orf120 THADA DIS3L
TOP2A FHL2 ADGRG6 RAB11FIP4 PURA KDM4C PPP2R5C FBN2 YY1 LAMA2 TTI1 UBE2QL1 SORT1 CTCF UBE4A TMEM164 ANKRD34B ARHGAP42 JDP2 SGPP2 WWC3 TRIM33 KIF22 YWHAB SETD5
TLCD3A ZBTB43 TLN2 SRP72 TMLHE RGMB HMGA1 USP53 EDC3 ACO2 BRIX1 ARRDC1 BICRA ZNF460 PSMD8 TMED8 SF3B2 TXNDC15 LAMP1 ENTREP3 PFDN4 AP1M2 SEC23A SLC41A3 WDR25
XRCC5 TMEM131 DNTTIP1 MATR3 PXK ENSG00000285542 SH3PXD2A CCDC85C PCDH18 PRMT3 NSUN7 LRCH3 CEP57L1 TMBIM4 TSPAN9 TPBG DNAJC10 RNFT1 PDK1 PRIMPOL INTS3 MEX3B MCM3 PHF3 CSGALNACT1
HACD3 ODF2L RASA1 SEC24D YAP1 TPRG1L PTCD3 SLC25A24 ELK4 GDPGP1 PRNP RUBCN SCG5 RGCC PM20D2 RAB3B USP13 ALYREF KIAA0825 RLIG1 CTNND1 BCO1 CLK1 MEST PCID2
KHDRBS3 PSMA4 PDE3B COPG1 SPOP KDM3A LTBP1 CHST7 NCAPG2 UBR7 RNPEPL1 AHCTF1 SLC29A4 DDR1 SMARCC2 SLC2A1 IFT88 NAA25 ARL4C MMGT1 PAK1 IL21R MAD2L1BP GATAD1 METAP2
ARLN ERO1B PHF20 RPS3A PYGO2 DCUN1D4 PPARGC1B LARS2 RCC1L ZBTB1 GNL3L MYOG RPL14 SAR1A CANT1 RFC1 CAMK1D ENSG00000289720 SLC10A7 SEC22A MTMR14 ZNF77 PPT1 BAG2 KIF23
PEX14 GOLGB1 GNG5 TCTN2 OSBPL9 SACM1L MRPS22 POGLUT3 NCOA7 ULK2 KIF13A TRIM39-RPP21 OS9 SIX4 CNOT10 MT-ND5 RSU1 COPB1 LRP12 ACOT9 FEN1 PTCHD1 SRSF6 RAI1 RALGPS2
CSE1L SMCO4 EXTL3 ESF1 TMED10 RNF115 ATP6V0D1 SRF ANKH RNF216 TCAIM PUM1 CHD1 EML5 PLEKHA3 NIN FRK GRWD1 NBEAL1 EFNA5 PDE12 GANC NRDC MYO5A AKAP1
AP1B1 PRRC2B DENND2B TOR1AIP2 RALGDS EPHX4 RIOK1 CDC42SE1 DDX47 OAZ1 EXOC1 YWHAH ZNF547 CX3CR1 USP54 TIA1 EYA3 SNAPC1 MTM1 SOX12 FURIN SYNE1 NNT HEXA SEC22B
DECR1 RPL10A NUP205 PTPRG HIBADH ELAPOR1 NAPEPLD ZNF146 TP53 ASB1 TCOF1 ARAP1 ERCC4 PTPRM CCDC66 AFG3L2 RAB8B LMCD1 PAM CDK1 AK9 ATP11B MBTD1 BECN1 TMTC3
MMS22L NRIP1 KIF18A VEGFA FAM168B RIMS2 SLMAP DHTKD1 ENSG00000291315 CSRNP1 SRPK1 ENSG00000285827 KLF4 VTI1B PJA2 DNMT3A EVI5 KIF1C CD248 MCM6 CPSF3 CACNA2D1 SYT1 SYDE2 UBL3
NUP214 ATF2 ENSG00000283761 VCP OPHN1 ELOVL1 BUB1B SDHA B3GALT9 TOGARAM1 ZNF770 MBD2 ABCA5 KAT14 STK36 CCDC138 MYH14 CSAD PGD CD69 NFIC MAL2 UBXN2B SNRNP27 YOD1
TLCD4 SCNM1 PTPN13 HS2ST1 TXNIP PTGS2 KIDINS220 MARVELD2 ENSG00000288725 WBP2 SLC4A7 SOX9 TMEM8B ATP7A FRS2 SUMF2 PBXIP1 MMP16 HIF1AN CAD MICALL1 BPNT2 RNF2 C2CD5 ZC3HAV1
ARCN1 ZNF281 NDC80 ANKRD13C OAF TYMS TRIM36 GFPT1 TCEAL9 RIC8A RSBN1 PKDCC CUL4B ETS1 LRFN5 DCAF10 FAM222B TTC3 KAT2A ZZEF1 B3GALNT2 CAVIN2 UBR4 BAG4 CD68
PTCHD4 B4GALT6 TRMT61B DLC1 POLE2 CALHM2 UBA6 ASF1A ATXN2 SIRT1 NMNAT2 SYTL5 TSPAN8 LONP1 SDE2 AASDHPPT GGCT ATP10A SIRAL2 HBEGF DDX59 TPP1 BBOX1 KCTD20 NOP2
STAT3 ENSG00000260729 CILK1 URB1 GIT2 OLFML2A CRTC3 CYB5R1 FKBP1C TEFM ENSG00000282218 PGS1 KDM6A NR4A1 TFPI2 ASS1 CDIP1 OGDH TMEM267 UQCRB DLGAP5 HOXD8 ZNF207 BIRC6 TADA2A
TTC21A TAF2 UBL5 GAA KBTBD11-OT1 USP3 EMP1 DDX17 MMS19 PPP4R1 CTNNA1 SPTAN1 TRAPPC8 RBM42 CHAC2 MECOM GPR180 ANKFY1 SLC16A14 HSPA12A RCC1 ENSG00000268790 MRPL50 SEMA4D PRPF39
CNN3 MSI2 MAP3K1 ABCA1 RNF217 SNX2 GOLGA4 MTMR12 TRIP11 TET2 TSKU VEGFB WNK3 CPNE7 AAK1 ATG3 DPY19L1 ADGRL4 EIF3L NME1-NME2 ZNF738 BRIP1 ELP3 DIAPH3 UBE2N
CELF5 RGS2 DDX19A EXOSC8 ZNF700 RAN PGK1 PDGFC SLC38A4 EFCAB14 PRDX2 BBS5 MAEA CLPX TNIP1 XPO7 ANKRD28 TJAP1 SLF2 ZFYVE19 ZNF620 GPR63 CDYL BAZ2B BLM
PJA1 PSMG1 DUSP28 SLC67A2 ZYX FBXO38 LRRCC1 IPO5 TOP3A PHAX ATP11A CCDC6 TMEM106B MZT1 NFIA NUF2 DYM ENSG00000286235 POLR2B EIF4EBP2 HERC2 MEMO1 ALDOA REV3L SELPLG
SH3RF1 RRAGA ZNF534 CNOT7 FEM1C FKBP10 PLAA WDR7 CDK12 LIN9 SDR42E1 DCAF17 HGSNAT GID8 PRPF4 AP4E1 UCK2 ERC1 KIF14 NOL8 LRIF1 SLC31A1 TFAM RSRC1 SH3BP1
MGRN1 KDM2B GPM6A NUP188 ELOVL7 NRBP1 LMBR1L ENSG00000288684 RBM25 ACIN1 GNA11 ZNF275 CC2D2A ZNF160 LRRC8A NIPA2 MED25 PPME1 RAB7A BDP1 SCN8A SASH1 DEPDC1B HHEX CYB5R4
HUS1 COMMD7 CUL7 ZNF597 CNBP GPSM2 MARCKS ARPP19 LMF2 ASAP2 XPR1 TGIF1 LIG4 PTK7 ZNF780A CIAO2A SFXN3 UBXN4 CCSER2 ORMDL3 ORC4 UBE3B ZHX2 ZNF777 TPX2
H4C1 PRPF38B SAP130 ANKHD1-EIF4EBP3 TSC22D2 KIF13B MCM9 CRAMP1 WDR89 CCDC28A TTK IPO11 BAZ2A NDUFS5 GTF2E1 WDR47 RIPK1 MTFR1 ING2 FBXO30 CCDC134 SACK1B ANKZF1 SH3BP4 ZNF664
LEMD3 ADGRA3 SRSF2 AP1G1 ANKHD1 PDE3A BLOC1S1 NEGR1 WNT5A EIF2S2 GALK2 ERG LIG1 PLCG2 LCA5 CDC73 ELOVL6 H2BC6 TLN1 HYOU1 SLC35E1 ELOC MAN1A2 MYCBP2 EHMT2
MED14 FBXO4 METTL3 MAD2L1 EIF1B PROX1 ARHGAP35 RWDD1 JMJD6 SRPX EFL1 OGA DDA1 SMURF2 PARVA HMGB3 TCP11L1 BCL2L2-PABPN1 PI4KB TNKS COX7B PHAF1 EXOSC2 EPC1 STARD3NL
SMC4 USP14 ATP6V1E1 SEC24C ZNF608 STOM MSH3 ZC3H15 LIN7C SLC16A7 KSR2 ENDOV EIF2AK3 PRR9 PGBD2 PPRC1 PTAR1 RITA1 ARPC4-TTLL3 SPECC1L-ADORA2A NCAM1 DCX NAPB SLC39A13 TP63
UBXN7 TMED5 DDX60 TRIM8 BCAR3 NCBP1 HIPK3 BAZ1B NETO2 FBXL14 ABCG2 LARP4B BICRAL FOXQ1 MAML1 TRAPPC3 PCM1 STX6 MTA2 OSBPL3 PKIA ZNF70 AGPAT3 CNPY3 RAPGEFL1
FOXJ2 CSNK1G3 ZNF622 PPM1E COPB2 TARS1 OSBPL11 PIK3R2 SLC6A8 GDA ACAT1 SCN9A GEMIN2 ADARB1 HEXD PHLDA2 RAD1 BAHD1 PCDH9 LRIG1 FBL RUFY2 POGK RNF166 H2BC8
TFE3 SNX10 COMMD2 WDR48 CEPT1 MAP6D1 LRIG3 ANKMY2 SYNJ2BP INPP1 KANK1 ENSG00000260537 H4C9 SERPINH1 ENSG00000266086 LMAN2L DZIP3 KDM6B FAM135A LOC128031834 DAAM1 ZNF138 MIER1 DUS4L-BCAP29 ETS2
PCNX4 COP1 NSF USP16 CCNF ZFAT KDM5A NDFIP1 MIPEP FIG4 ACVR2A ENSG00000285382 ADPGK TARDBP ATP5MGL PAXIP1 NECAB1 VPS41 ZNF180 FIGNL1 ZNF292 EEF2K MED13L MST1R SPAG5
GBP3 KIAA0586 CTBP2 SLC25A26 DDB1 PHF8 CAMSAP2 SUCLA2 GPATCH11 DGKH BOD1L1 ACADSB ZFPL1 ZNF644 EEF1AKMT3 FAM133A RASA3 SETBP1 COG5 REEP3 LMBRD2 NUAK1 ADAM22 WAPL PDHX
M6PR USF2 EHHADH PER1 TUBGCP2 MAP3K21 SLC20A1 NKAP ITGA5 BLOC1S5-TXNDC5 PHACTR4 PALS1 MTO1 RGS12 SNUPN MGAT1 ABCC11 COPS7A TRIM2 TTC28 PPP2CA OSGIN2 ZFYVE21 HMGN3 TOM1L1
RALGAPA2 MYH15 BLTP3B ATP5PF CHAF1A PTPRF ACAP2 BMI1 PRPS1 ABHD6 P4HTM NEURL1B GPC1 SSR3 STK39 SLC1A5 KIAA0319L ASPM OSTM1 SWAP70 GEMIN5 ZFP91-CNTF HSPD1 ABL2 ADIPOR2
PPM1G KIF26A PHTF2 FRYL DNAJC6 SPIN4 YBX2 ENY2 UBE2Q1 ROBO2 PPP1R9B MFF GUSB PTPRB PNOC TTLL4 MTUS1 EIF3J RBM5 OTUD6B MCM2 EIF4G3 TRRAP ZBTB11 KIT
CABIN1 BEND3 LYRM7 MPDZ ZNF512 NFKB2 CCNE2 HSPA13 FOXK1 PDE8B DDHD1 RMND5B ABCB7 RANBP9 NDST1 RBM33 COL12A1 MITD1 MINAR1 CAP1 WDR17 GARS1 RASAL2 GCNT4 RCAN3
PLCB1 DMXL1 PRSS1 CETN3 TLE3 AVL9 PLOD2 MARK3 MAP3K5 FKBP15 CEP76 ERMP1 GPRASP2 STK26 MIGA1 PRP4K F3 NANS KANSL1 DOCK4 C17orf58 MSTO1 PREX2 ID4 APOH
KLHL18 NECAP2 RHBDF2 PPP6C NQO2 GRK5 PLEKHM1 XK VPS37B NAA16 ANKS1A API5 PRR14L CRYBG3 INTS4 MRS2 CIAO1 HMBS MFAP1 RNF39 MAGT1 ADCYAP1R1 MPC2 PAK2 MEAK7
INTS7 FOXN2 ZNF121 TLK1 SCP2 MAP1B PLK4 PDCD10 LEPROT AMDHD2 FAM111B PPP2CB ZFHX4 LSM8 SGK1 MRPS33 STBD1 RAD23B CLUH MYNN COASY TSLIG3B NIPAL3 RGS3 PCF11
ZCCHC2 FASTKD5 RNF103 CEBPZ RELCH G6PD CES2 PLD1 LRSAM1 IKZF5 NT5DC1 SYS1-DBNDD2 ARHGAP26 PICALM SQOR NUP37 CABP7 MARK2 PLB1 MYB PTPN1 HIVEP1 THAP11 LMO7 EMC2
SGMS2 IPMK ZDHHC12 ENSG00000259522 TRIM66 HP1BP3 ATP8B2 ZBTB16 SPRED1 SLC9A6 RDH11 CCDC24 FEZ2 ANXA2 BUD31 NARF ENSG00000283782 PPP4C TMEM38B ERBB2 ARMC9 MFSD6 FLRT2 SYBU ATG9A
POLK DMAC2 MSH2 GPBP1L1 CMSS1 IL10RB LANCL1 RTN1 ITM2A PI4K2A IPO8 MADD SELENOP DENND1B BCL2 TBC1D9 CBX2 ATXN7 XIAP RBM41 CDK5RAP3 TMEM167A LIN52 TRAPPC2 ENSG00000288674
MAMLD1 NR4A3 ATN1 ABHD3 ATP1B3 GNAI3 ENSG00000288637 COL24A1 PRTG CPS1 ASMTL STX1A CRYL1 UFSP2 EHMT1 AHCYL1 FERMT2 DNAJC2 FOSB PHLDA1 GATA6 RCOR3 CREB3L2 PER2 INPP5B
TDG UBR5 LANCL2 ASCC3 FRRS1 HMMR P4HA1 UFM1 RSL24D1 TMED7 WDR11 NPAT MTMR4 NIPAL2 KIF20B B4GALT4 PLEKHH2 ENSG00000267228 SMAD7 LGR4 GLB1L2 TMEM35B ABCG1 SYAP1 CENPP
SGMS1 PDGFRA SMG5 TTL CKAP5 C19orf44 TWSG1 BMP2K WDFY3 DDX50 ZNF492 KAT7 ARHGEF11 KCTD9 NUDT5 ABHD5 RRM1 ZC3H7A GPR176 SLC41A2 PARM1 DCAF1 USP34 AFAP1 PRDM2
TSC1 FRAS1 PTPN14 GALNT1 NCAPG EID3 HDDC2 PIGN TTC39B LPP CREBBP ZNF284 BRDT CDK8 TTF2 RXYLT1 RBBP5 STX3 TBCC MORC3 RBMS3 DOLPP1 NUP62 KANK2 MBD6
WDR36 TBCEL GLI2 RABEP1 LGALS8 TIMM17B POLR2G PPFIBP1 TDRKH MAP7D1 MTHFD1 TENT5C GOLGA1 KIAA1217 MMRN1 ZDHHC4 MLLT6 TMEM161B CCDC169 PLS1 PPP2R2A ARFGEF3 UBE4B FSD1L FREM2
ATP2C2 TMX2 TTC23L FAM50B WT1 NDUFB8 PPM1L SOAT1 ZDHHC5 KLF9 AP2A1 MAP4K4 OCRL AP5S1 STK38 ITPR3 SPIDR RUNX3 ARHGAP20 NFX1 THRAP3 TMEM200A LAS1L CDKN2AIP MOCS2
RPL36A-HNRNPH2 C19orf33 TFRC ESR1 DPY19L3 SH3D19 CBFA2T3 ROBO1 ENSG00000256500 ZNRF1 SERPINE2 UGP2 TMEM131L ROCK2 MIDEAS DBN1 MOGS RASA2 ENSG00000267022 USP15 ENSG00000272617 ATR ARPC2 MVP KHNYN
EGR1 ARL8A CCSER1 KIF21A TULP4 BCORL1 GOLT1B NSD1 TM9SF1 PTGS1 SLC25A6 TENT2 PNLIP MPHOSPH9 NFE2L1 SAP30L MAPK9 STK24 ENSG00000285854 CARNMT1 CFAP90 PDPR VDAC2 TAF15 C2orf68
SPCS1 YARS1 STK4 GDPD3 ATG7 EPHA4 ALG9 MAPK8 SLC35B3 ALG2 JMJD4 FAT4 RSPH3 RBBP6 PRMT2 IARS2 NBN STXBP3 DARS1 ANO6 NEDD4 KLHDC10 E4F1 SHTN1 ENSG00000289694
ZNF136 VRK1 HSPA4 SUDS3 RFC4 DNAJC1 HECA SLC35D2 ERO1A KCTD12 LGALS3 MAP7 EML2 SLC37A3 SENP6 LYSMD3 COPG2 MAPKAPK5 RBM14 SLC25A15 AIFM1 BTAF1 ZRSR2 MDFIC TRPS1
VMAC CTPS2 C5 BLTP2 MOB1A EXOC5 CAMK2N2 DBNDD2 MYL9 GPRASP1 ENSG00000289517 GNPTAB SBNO2 MAP3K7CL NAA15 SLC35A3 GLUD1 WWC2 RNF126 ARHGAP21 GDAP1 RNF111 NLGN4Y PAK4 TBC1D4
KIAA1671 CD2AP DYRK2 TXNDC5 TMEM126A CACUL1 SPECC1L RSBN1L TUBGCP6 GLB1 XPO5 RAB5A MTDH MCM8 PRKCA FNBP1 ENSG00000288000 TOB2 TRPC3 MYO5C RASSF2 SP1 UBE2T SMIM7 ORC5
B2M ATL2 KDM7A YLPM1 COX10 HNRNPA3 GBE1 PORCN SMAGP CTTNBP2NL SUSD6 SMUG1 MMP3 RRP15 ACTR10 TFDP2 CXorf38 GDAP2 PPP1CB GLE1 MARCHF5 MTMR1 GMNN SRPK2 SMIM14
UMPS SMARCA2 CMTM4 MROH7-TTC4 GJD3 DDX20 WNK1 UBASH3B YIF1B DNAJC22 SLC11A2 TIMM9 IK TXNDC12 MBTPS2 TTC21B SDC1 ZNF22 EP300 RMDN1 UBA1 AFF1 ZNF280C CACNA1H BAZ1A
EFTUD2 ZHX3 EDF1 NIPSNAP1 MRPL2 ARPIN ZNF283 NEMP2 ANKRD50 RPL8 ERLN GCHFR MORC2 EIF5B GRHL2 CEMIP2 DERL1 FASTKD2 CAPN7 ZMYM4 DOCK7 ME2 EDIL3 CHD2 EFNB2
CASP7 KIF3A VWA8 AK4 TOPORS ACTR2 USP4 MRPL13 ARNT ERBB3 STAG1 FGFR3 ACOX3 PAIP1 ENSG00000198211 NOTCH2NLC TRMT5 MINDY2 LOC128125817 SBF2 KDM4A HIF1A SPRY4 HERC4 DMXL2
DEPDC5 PARL FOXJ3 NUP153 ATF3 BANF1 SP100 FCHSD2 IKZF2 RAB2A IFT81 FAM13C SHLD2 COL5A1 AXL MALT1 TMX2-CTNND1 INTS6 TLE4 TMEM14C RSRP1 GFOD1 ZFYVE1 PLEKHM2 SERPINB9
CDK9 RPAP3 DNTTIP2 INO80 NIT2 CDC25A COPS2 ENSG00000267748 MAPRE1 PPFIA1 RFWD3 JMY ATF7 SLC26A2 ATPSCKMT UQCRC2 PCSK2 ABTB2 HDAC9 SCCPDH CD40 SLX4IP BRCC3 MLPH KCNA6
SEPTIN2 S100A16 POMT2 AACS RIMOC1 UCHL5 L1CAM SYNPO2 RPA3 FAM114A1 KDM3B MYOF CPNE4 GFRA1 PLXDC2 DDX18 TMX4 KIF2A SNX19 E2F7 DRC4 PHF5A UBA2 INTS15 RNF208

microRNA: hsa-miR-15b-3p
